microRNA set: IL1RAP
Species: Homo sapiens
Database: miEAA, miRTarBase mature

microRNAs (11):
- hsa-miR-1228-3p
- hsa-miR-215-5p
- hsa-miR-146a-5p
- hsa-miR-375-3p
- hsa-miR-204-5p
- hsa-miR-146b-5p
- hsa-miR-494-3p
- hsa-miR-510-3p
- hsa-miR-4635
- hsa-miR-192-5p
- hsa-miR-548c-3p
